# Hematopoietic cells, Caudal fin

Organism: Danio rerio
Source: singleCellBase
Tissue: Caudal fin

Markers, PMID 32851162 (2):
cxcr3.2 mpeg1.1

Papers: Cellular diversity of the regenerating caudal fin
